# elongation factor-2 kinase activity

Organism: Sus scrofa
Source: Gene Ontology annotations
Aspect: molecular function
Evidence codes: IBA biological aspect of ancestor; IEA electronic annotation

Catalysis of the reaction: ATP + [elongation factor 2] = ADP + [elongation factor 2] phosphate.

Genes annotated directly (1):
- EEF2K (eukaryotic elongation factor 2 kinase): enables, IEA; IBA

Identifier: GO:0004686
Synonyms: eEF-2 kinase activity
Parent terms: is a calcium/calmodulin-dependent protein kinase activity
